medial olfactory tract
Danio rerio, Alliance of Genome Resources curated wild-type expression

Telencephalic white matter which extends between the olfactory bulb and the ipsilateral ventral telencephalon and carries secondary olfactory fibers. From Neuroanatomy of the Zebrafish Brain.

Identifier: ZFA:0000238
Synonyms: tractus olfactorius medialis
Parent terms: is a telencephalic white matter
Aspect: zebrafish anatomy

Genes expressed here (1):
- mpz (myelin protein zero): (Adult, immunohistochemistry) PMID:21452240
